GO term: stress-induced premature senescence
Species: Gallus gallus
Database: Gene Ontology annotations
Description: A cellular senescence process associated with the dismantling of a cell as a response to environmental factors such as hydrogen peroxide or X-rays.
Identifier: GO:0090400
Synonyms: SIPS
Parent terms: is a cellular senescence
Child terms with annotated genes: oxidative stress-induced premature senescence (1)
Aspect: biological process
Evidence codes: IEA electronic annotation

Genes annotated directly (3):
- MAPK14 (mitogen-activated protein kinase 14): involved in, IEA
- MAPKAPK5 (mitogen-activated protein kinase-activated protein kinase 5): involved in, IEA
- SIRT1 (sirtuin 1): involved in, IEA

Further genes annotated to more specific terms (1):
PLA2R1
